# fatty acid beta-oxidation

Organism: Candidozyma auris
Source: Gene Ontology annotations
Aspect: biological process
Evidence codes: IEA electronic annotation

A fatty acid oxidation process that results in the complete oxidation of a long-chain fatty acid. Fatty acid beta-oxidation begins with the addition of coenzyme A to a fatty acid, and occurs by successive cycles of reactions during each of which the fatty acid is shortened by a two-carbon fragment removed as acetyl coenzyme A; the cycle continues until only two or three carbons remain (as acetyl-CoA or propionyl-CoA respectively).

Genes annotated directly: acts upstream of or within, IEA (5):
- B9J08_001741
- B9J08_003628
- CJI97_002401
- CJI97_002402
- CJI97_003701

Identifier: GO:0006635
Parent terms: is a fatty acid catabolic process; is a fatty acid oxidation
